Organism: Homo sapiens
Source: miEAA, NPInter mature

microRNAs (1):
hsa-miR-505-3p

microRNA set: TP53RK
